regulation of flagellated sperm motility
Macaca mulatta, Gene Ontology annotations

Any process that modulates the frequency, rate or extent of flagellated sperm motility.

Identifier: GO:1901317
Parent terms: is a regulation of cilium movement involved in cell motility; is a regulation of reproductive process
Regulates: regulates flagellated sperm motility
Child terms with annotated genes: negative regulation of flagellated sperm motility (3); positive regulation of flagellated sperm motility (10)
Aspect: biological process
Evidence codes: IBA biological aspect of ancestor; IEA electronic annotation

Genes annotated directly (5):
- CFAP206 (cilia and flagella associated protein 206): involved in, IBA; IEA
- CLXN (calaxin): involved in, IEA
- KIF9 (kinesin family member 9): involved in, IEA
- TEX101 (testis expressed 101): involved in, IBA
- TPPP2 (tubulin polymerization promoting protein family member 2): involved in, IEA

Further genes annotated to more specific terms (13):
A0A5F8AN13, ADAM7, CCR6, CFAP69, DEFB1, IQCF1, OR4M1, PRDM14, SEMG2, SPINLW1, TACR1, TACR2, TACR3
